# Enteropathica

Organism: Homo sapiens
Source: Enrichr library Rare Diseases AutoRIF ARCHS4 Predictions
Set type: genes associated with a disease
Resource: https://amp.pharm.mssm.edu/geneshot/

Genes (200):
ISY1-RAB43, ALDH18A1, INCENP, AKT1, HNRNPF, CCAR2, GCN1, LMNB2, PTBP1, MOV10, SUPT6H, KHSRP, DHCR7, MLEC, GANAB, ICMT, PCNX3, ANKRD52, PIEZO1, IPO4, PES1, EIF3B, LRP5, NDOR1, C2,
TMEM214, ABCC1, SEPTIN9, NOMO2, ACTN4, RAD23B, TRAF7, CARM1, BAX, VCP, RTEL1, POR, BLTP2, FAM120A, XAB2, HDGF, GAK, NECTIN2, TJP2, POM121, SPR, SERPINA1, SENP3, GSR, OGFR,
PAH, ATXN2L, PLCB3, SND1, FOXM1, TAOK2, SRXN1, RAB35, ASGR2, NCAPD2, NOP14, PDIA3, KIFC1, SLC25A10, PCK2, DIAPH1, NCLN, HCFC1, ETF1, LSR, DHX37, TOMM40, CERS2, APOH, DHX38,
LONP1, SLC7A1, PRPF19, ALDH4A1, BAG6, PLOD3, MOGS, CALR, PDIA4, SLC39A14, PABPC4, MAZ, AKT1S1, KDM5C, CNOT1, U2AF2, RPN1, DNM2, F2, NOC2L, LRRC59, PPIF, SMPD4, PI4K2B, GJB1,
SLC39A7, FGFR4, POLD1, LRPPRC, WDR1, RCC2, PPP6R1, CLUH, ALYREF, SZRD1, ZDHHC5, PKM, MST1, TMBIM1, WDR81, MYBBP1A, NSUN2, AMBP, HNRNPL, KIAA2013, FLII, SMG5, APH1A, HSPD1, NOP9,
NOL6, TRIM28, AHCY, ARFGAP1, RRBP1, GLUD1, SEMA4G, PYCR1, LAMP1, SERPIND1, DUS1L, NACC1, TPD52L2, SLC1A5, HNF4A, HNRNPUL1, ADIPOR2, E2F1, PSMD3, SERPINF2, INTS1, CAPN15, NUCB1, PHRF1, CAD,
POFUT1, PRKCSH, HDLBP, ABCD1, KHNYN, UPF1, SDF4, TM9SF4, MGAT4B, ESRRA, STIP1, PCYT2, ADRM1, NPLOC4, NOMO1, SMARCD2, ITIH2, NAGLU, PRRC2A, INF2, VARS1, RAVER1, SURF4, NR1H4, IRAK1,
ERF, LMNB1, SLC4A2, PROC, SELENOP, PRPF8, ATAD3A, LASP1, TKT, SEPHS2, P4HB, SEC61A1, FURIN, SACK1G, DDX54, NUP205, EIF4G1, WDR5, ARHGEF16, GATAD2A, SLC27A4, HYOU1, RCC1, CLPTM1, PDIA6
